intestine (part 1 of 2)
Homo sapiens, Harmonizome dataset TISSUES Text-mining Tissue Protein Expression Evidence Scores

The tubular part of the alimentary canal that extends from the stomach to the anus. (BRENDA Tissue and Enzyme Source Ontology, BTO_0000648)

Set type: tissue
Association: protein-tissue associations from automated text-mining of biomedical literature
Measurement: association by text-mining

Genes (5596):
CD79A, LCT, MLH1, KRAS, APOLD1, NRAS, KLK3, GAST, TP53, HRAS, MSH2, CCK, GCG, MUC2, SST, ALPG, ALPP, ALPL, INS, TAC1, ABCB1, MLN, PTGS2, ALB, SI,
PYY, CDX2, CD4, TNF, MPO, TYMS, APC, VIP, MUC5B, CSN1S1, NOD2, NTS, EGFR, MSH6, CASP3, CDH1, ATP4A, ATP12A, CFTR, PPY, HMX1, KRT20, PMS2, IL1B, CYP3A4,
OCLN, CCND1, ALPI, BAX, LGR5, ODC1, AKT1, DNAH8, VDR, GRP, HTR3A, PCNA, IL6, GIP, TLR4, TJP1, TGFB1, KNG1, HAMP, SOD2, CRP, IGF1, LAP3, MUTYH, SLC10A2,
GSTA1, CALCOCO2, GOT2, NPC1L1, GSTA2, TFF3, GSTA4, GSTA3, SLC2A2, ANPEP, KRT7, NR1H4, IL10, CBLIF, CDKN1A, SLC11A2, ZNF135, APOB, HNF4A, TMPRSS15, CALCA, S100G, LTF, TOP1, MUC1,
CHGA, TF, GHRL, DPP4, CXCL8, SMUG1, CAT, ABCG2, MGAM, CLDN7, FTH1, CDKN2A, CLDN1, PNLIP, UGT1A1, FTL, PIK3CA, DPYD, CD44, ICAM1, SMAD4, LYZ, TREH, MUC3A, TSKU,
FABP6, MMP7, SLC26A3, PPARG, CDX1, CCNB1, ABCG5, BIRC5, GUCY2C, TACR1, ABCC2, GPX1, FOXP3, TRPV6, JUN, MTTP, ABCG8, MUC6, ERBB2, ATG16L1, ABCC3, CTNNB1, UGT1A10, TYMP, UGT1A9,
UGT1A8, TLR2, STAT3, SLC35A2, SLC15A1, ACP3, GPX4, FOS, TACR2, NPY, CCKAR, SRC, PARP1, HFE, UGT1A7, GPX5, ANXA5, NPS, NR1I2, HEPH, PPIG, CALB1, HRH2, MADCAM1, UGT1A5,
TNFSF10, TLR5, MMP9, NPR1, GUSB, CASP8, VEGFA, NQO1, BCL2L1, MSH3, IL2, UGT1A4, UGT1A3, MMP2, CD34, ST8SIA2, ENO2, CLDN4, LPA, PTH, FN1, MTOR, PTEN, GAL, ITGA2,
TGFBR2, DNTT, LEP, TFF2, SAMM50, EPCAM, MUC4, DECR1, CYP1A1, TSPO, UGT1A6, B3GAT2, CA7, STX2, ACHE, MYD88, MLNR, REEP5, DEFA5, PLA2G1B, ITGAE, KIT, CYP7A1, CHEK1, PROM1,
GGT1, CASP9, PPARA, SLC40A1, PIGR, ESR1, CEACAM6, NFKBIA, PMS1, HSPA4, FASLG, GLB1, TRPV5, CLDN3, MEN1, GOT1, CCL25, CDK1, SDF4, RDH11, CDK2, ACE, CDC25C, CD68, ACTG1,
F2, CYBRD1, ACTB, IKZF3, HMGB1, CCL20, GPX2, CD86, AXIN1, GSTP1, CCKBR, CALM1, CALM3, CALM2, ATM, POMC, IGFBP3, TGM2, CYP1A2, SLC10A1, MTHFR, TTR, APOA1, CEACAM1, TFRC,
SYP, DNMT3B, MNX1, HDAC9, CDK4, HMGCR, IGF2, IRGM, FGF19, IL4, NOTCH1, HNF1A, SLC3A1, TAP1, RUNX3, AMY2A, NOS2, SLC26A6, MYLK, PDYN, ADA, CLPS, BCHE, PDGFRA, PTGS1,
SLCO2B1, SLC34A2, STC1, ITGAM, LGALS7, HMOX1, SLC2A5, HIF1A, CEL, HSD11B2, MET, TRPV1, HPR, F2RL1, GLS2, STX1A, HP, H2AX, GLS, STAT6, CEACAM5, OPRM1, CALB2, GLP2R, CTSB,
CYP27B1, SLC9A3, NEUROG3, FABP2, TFF1, SLC46A1, PTGER4, CCL2, RET, IGF1R, MYO1A, DCC, PLA2G2A, NCAM1, CHAT, MRPS7, RBP1, SULT1A1, AFP, TACR3, APOA4, SELE, DCLK1, GAPDH, RBP2,
HBA2, CASR, MGMT, TRAC, BCL2, B2M, HPGDS, ZHX2, REG3A, RAC1, GSTM1, SLC39A4, PLAU, FCGRT, TRPC7, TIMP1, IFNA1, TNFRSF1A, GSR, DKKL1, UPP1, ABCA1, VCAM1, GSTM2, HBA1,
SELP, MAPK8, RAC3, RNASEH2A, CXCL1, MYC, CARD17P, HLA-B, H3-7, TLR9, H3-3B, H3-3A, SLC16A1, IGHV1-2, FURIN, SLC60A2, NF1, CP, MDM2, SLC6A19, XIAP, HLA-C, IL17A, NXN, CCR5,
CDKN1B, MKI67, DNMT1, NOD1, CSF2, STK11, NOX1, SLC2A1, CTSD, IL1A, CLCA1, AXIN2, NT5E, KRT18, AHR, HSP90AA1, CCR6, CDH17, F3, STAT1, LOX, ENPP7, SAA1, PKM, NR3C1,
EZR, GPBAR1, ABCC1, EDNRB, AREG, PLG, PTCH1, CACNA1G, FLT1, CYP2C9, IL13, FASN, TERT, CRH, HTR4, SMAD2, AQP8, CYP2E1, SUMF2, NAT1, G6PC1, NR1I3, XDH, CYP2B6, HBEGF,
DHFR, SLC36A1, GANAB, CD5, GLP1R, ABCC4, SLC5A1, ESR2, CXCL10, MUC13, UGT2B4, GSTT4, GSTT1, EPHB2, MAPK14, PER1, APOE, UMPS, ANO1, HPGD, KLF4, BRCA1, SLC1A5, APOC3, IL11,
MMP1, CAV1, OLFM4, ELAVL3, SELL, HRH3, DEFA6, FGF7, PGF, GSK3B, HRH1, ELANE, IL17C, EIF2AK3, FFAR2, KRT8, RAG2, OTC, CMA1, HSPD1, CDC42, CNR1, CA9, FHIT, CUBN,
NPPA, FGF2, UGT2B7, ABCB4, B4GALT5, TNFRSF10B, CHRFAM7A, AQP3, SCARB1, GGH, FUT2, PSENEN, MAPK3, GANC, PDPN, TLR3, ERCC1, SMAD3, SULT1A4, PRNP, FGF1, TCN2, SLCO1B1, HLA-A, PER2,
CAMP, EDNRA, ERBB3, LGALS3, CBS, CRABP1, CXCR2, MIR21, SLCO1B3, TFR2, SERPINC1, KLHL27, TNFRSF1B, NHERF1, ATP7A, G6PD, KCNQ1, PRRC2A, ADSL, PCLAF, B3GAT1, AURKA, GGT2P, PTGDS, GUCA2B,
NHERF2, RB1, SLC51A, IGHV3-30, ALOX5, BBS2, EDN3, NR3C2, CELA1, NR0B2, PLS1, CPB1, LTBR, XRCC1, PRF1, NEUROG1, MEP1A, GHSR, GZMB, IL22, NKX2-1, CTSS, NMU, RAG1, SFRP1,
AGR2, MLX, POR, CYP24A1, RASSF1, CD6, SPINK1, TNC, SELENOS, CELA3B, PPARD, TCF7L2, AKR1B1, MBD4, CHFR, SLC6A4, MACC1, SULT1A3, ABCB11, GDF15, RAB1A, SPDEF, MRAP, CLDN15, KDR,
DIABLO, LALBA, MGAT5, PTPN11, CXCL2, NEUROD1, LY96, NFE2L2, CES1, F8, HJV, OGG1, HNF1B, CPA6, MMP3, ISX, BIRC3, CES2, MIF, CYP2D6, TIMP2, IL2RA, ADCY2, PTPN12, GPR119,
EPGN, KCNN4, CD55, DEFB4A, SHH, NOS3, CA2, ITGA4, TH, MTR, LGALS4, KLF5, FGD1, FABP1, SYNE1, SREBF2, NAT2, IL1RN, SLC5A8, TXN, SOCS3, ADCYAP1, IL18, CYP2D7, SLC51B,
S100A9, PTPRD, MYLK3, SLC4A4, ZEB1, FUT4, SCRT1, CD40, CYP1B1, FFAR4, TPH1, VEGFC, MCM8, ELAVL1, EDN1, HDAC1, GNAT3, RELA, PLK1, CCR7, RETNLB, IFNA2, TES, TBX21, SFRP2,
BRCA2, LARS1, VWF, WNT5A, TRH, GATA4, FGFR4, FOXA2, IFITM1, TJP2, LEF1, MME, GCK, WIF1, JAK2, PRKDC, AURKB, NLE1, MIR145, CTLA4, EPHX1, PXN, CRIP1, GDNF, BMPR1A,
KRT19, FOLH1, IL5, CXCR3, CD19, ATOH1, IGFBP2, MICA, HK1, SCNN1G, C5AR1, CD80, LPL, MUC17, CRYZ, ENPEP, BCL2L11, SLC30A1, CCL11, MIB1, IL15, IL23A, PRTN3, SLC5A2, CTSL,
AMACR, XBP1, SLC7A7, RAB3D, CYP2C19, DGAT1, AMD1, CHRM3, CDH3, MEP1B, CXCL12, SLC5A11, GLI1, B4GALNT2, APAF1, FOXM1, WEE1, GRPR, TSLP, FAM3C, GNRH1, FSCN1, ITM2B, WNT3A, PLAT,
LDLR, NGF, PRSS1, LCN2, SOX9, MIR31, NOCT, CTRL, APP, DMBT1, ANXA2, PDZK1, MX1, NLRP6, IDO1, RPSA, BSG, HLTF, TPM1, SLC5A6, SMAD7, GP2, ITGAL, ARSH, LGALS1,
FGF23, CBL, TOLLIP, SLC7A9, SGK1, AQP1, TNFSF15, RSPO1, GART, HLA-DRB1, PGR, BMI1, MUC7, SCNN1A, CCL3, LCK, FPGS, PTGES, SLC22A1, REG4, SLC27A4, ACADS, TPBG, ADM, TIMP3,
PYGM, PKLR, REN, RXRA, AKR7A3, EGR1, TCF7, SORBS2, SRCIN1, PER3, ATP11A, PYCR1, MMP11, AVP, THY1, SLC22A4, SOAT2, IAPP, INSR, MLH3, CDC25A, TNS1, VIL1, HIC1, NTSR1,
PTK7, SREBF1, CASP7, GATA5, WT1, REL, AQP10, MFGE8, APOA2, CALD1, REG1A, CDA, P2RY2, NR5A2, GAA, TRPM6, PYGL, TP63, PRL, AK6, RER1, PTHLH, CTNND1, CSK, SLC23A1,
KSR1, ANGPTL4, GADD45A, HDAC2, PYGB, SDC1, CD40LG, CXCL9, ITGB7, MUC12, GLUL, ERCC2, NELFCD, TEF, SERPINE1, F11R, AIFM1, JPT1, PTPA, PIDD1, ILK, FXYD3, FGFR2, FAAH, DCXR,
PTPN2, SAT1, TLR1, FFAR1, MIR192, SOCS2, XRCC6, HSF1, TCN1, CD69, GPA33, GATA6, BECN1, PPP2R1B, ERAS, LRP5, REG3G, HGF, KLRK1, CALR, CD1D, EIF4EBP1, PPP1R14A, CYP2W1, KL,
PGLYRP1, CCL13, CXCR4, SLC34A1, PTAFR, MAOA, GC, CRHR1, EIF4E, LEPR, NKX2-3, PAOX, RETN, SPP1, RAD51, S100A8, ALK, TMEM11, DKK1, TPMT, PGRMC1, PSAT1, HSD17B6, CDC25B, NOS1,
HDAC3, TICAM2, CXCL5, CCL5, COASY, DEFB1, AKR1B10, HSPA1A, ST6GAL1, PHF13, MYCL, ATP8B1, PDCD4, PLA2G10, IKBKB, NOXA1, CA1, SSTR2, E2F4, SRSF1, GSAP, SAA2, HMGA2, KLK1, CREB1,
KCNMA1, DLD, HM13, FBXW7, SMPD1, SOAT1, TIA1, NPPC, CD59, SOX10, SLC14A2, NONO, NTN1, SULT1A2, IFNB1, CSE1L, SLC26A2, SLC25A16, BCL10, COL18A1, SULT1B1, PAX4, SLC30A4, COMT, IHH,
CD36, UCN, BPI, SFN, HAND1, GSTT2, NOXO1, FOLR1, CLDN8, CTSC, BTC, IGF2R, CCR3, THBS1, LEAP2, PIGA, DLG5, SLC28A2, CHPF, KCNE3, PRKG1, AMBP, ITGB1, GSTT2B, SOBP,
CYLD, RARB, ABO, FUT3, HSP90B1, C3, PDX1, EPHA2, MTDH, CCND3, CYP2A6, LBP, CD24, MGP, CNOT2, ARG1, TBX1, CCL28, PIK3C2A, AQP4, GJA1, PCSK1, CHKA, IRF6, SLC3A2,
PBK, MSN, CYTIP, MYO5B, PCYT1A, UGT2B15, ASCL2, SIRT1, IRF1, ASS1, PRSS3, CX3CR1, VCL, PPP1R12A, GSN, ITLN1, HAND2, STOM, TLR7, C19orf48P, SP1, SLC22A5, ST14, PRSS58, PTPRC,
LBR, RPS6KB1, KEAP1, KLRB1, PNOC, S100A4, NDUFA5, UGT2B10, SEL1L, ARG2, SIGIRR, MSI1, BUB1B, DUOX2, TRPA1, MANBA, SRY, PRDX5, VIPR1, MPIG6B, SLC6A20, NFKB1, RDX, PLCG1, OAT,
AOX1, TAGLN, MAP4, CSN2, ETS1, RNASE3, CCR2, ESAM, ANKRD11, DNM2, SEPTIN9, BIRC2, IRAK3, MAPT, CD82, CDH2, AR, DACH1, HNMT, GABBR1, SFRP5, FGF10, FCGBP, FADD, HDC,
AGER, BMP4, MCRIP2, BUB1, CPA5, MMD, ALDH2, ACVR2A, MOGAT2, UGT2B11, SLC13A2, COL3A1, NLRC4, ALDH1A1, FRY, CCND2, IFNG, REG1B, NBPF10, SLC18A3, HTR1A, AOC3, LPO, TGFB2, HLA-DMA,
MMP14, RNGTT, ANXA1, PRKG2, MTRR, CLDN2, BCL9, MUC20, IRAK1, MGLL, CDK6, CASD1, PRLR, GCC2, DDIT3, ARHGEF4, BGLAP, CLEC2B, DAPK1, TK1, TGFBR1, PCCA, RNF112, SLC6A7, SLFN12,
CTRC, NMB, H4C14, CCL17, MMUT, SPTA1, H4C13, IL10RA, ATP2B1, IGFBP5, H4C16, CDK8, ARHGEF12, ALOX12, NMT1, CLCA4, CR1, NOL3, GIPR, SELPLG, SERPINA1, GH1, MMP10, CD163, LDHB,
CDAN1, SPINT1, LITAF, TIAM1, SLC11A1, XPNPEP1, WNT10A, NAPSA, UCK2, LYVE1, ACSL5, LGR4, CA3, GHR, SULT2A1, CGN, SLC37A4, DLL1, FLNA, GPR39, IL23R, NME2, JUND, IL7, SLC5A7,
LTB, IGFBP1, H4C3, H4C2, H4C1, H4C6, H4C5, H4C4, H4C12, H4C11, H4C9, H4C8, H4C15, RIPK3, RIPK2, FZD1, POLE, F9, SLC16A4, BCL9L, CD276, HLA-DQA1, TFIP11, GHRH, MRE11,
FOLR2, BCO1, ANXA4, GNAS, NR1H3, DBI, PRKN, DEFA1B, PI3, CCL21, ATF3, MDH1, XAF1, PTPN3, MYO9B, PROS1, TOB1, NDRG1, BIRC7, NFIB, PDE4A, MDH2, GATA3, CD38, SLCO4A1,
KLKB1, TNFSF13B, TYRO3, CEACAM7, ACTA1, GALNT12, IL7R, ARHGEF1, ENO1, FAXDC2, ITGB4, CLCA2, PEPD, APEH, HPN, EREG, IL10RB, SCN10A, SEBOX, HPSE, PFKM, SCTR, SCARB2, LAMB2, THBD,
UCK1, CTRB2, DEFA1, UCKL1, AASDHPPT, CHI3L1, PSMC6, SERPINB6, MAOB, TCHH, TMEFF2, SLC6A14, SKP1, WRN, AKT2, UCP2, CD3D, CPA1, SLC19A3, HAS1, IRS2, ITGB2, XRCC3, PIP, MMP8,
INSL5, ASL, TNFRSF10A, KLB, LATS1, EXO1, C1QTNF5, TUBA1A, PCSK9, USF2, MYB, PHB2, PHB1, SERPINB1, CD27, MAFA, SULT1E1, CLEC3A, ANGPT2, NFIC, MALT1, MOGAT3, CA4, CTRB1, TAC3,
ASAH2, RORC, CDCP1, MIR17, CYB5A, ACSS2, ADGRF3, CARTPT, ACMSD, CCR9, TMPRSS2, ISL1, SLC16A3, TRAF6, SLC30A5, CA12, KMO, ANG, ERBB4, YES1, TOP3A, MB, FOXF1, CSHL1, PTPN1,
CDH13, ANXA10, CYP2J2, NEDD4L, AQP2, SMO, IRS1, CLEC10A, MYO1B, NME1-NME2, TREM1, MVP, TSPAN8, CD7, CTNNBIP1, TFPI, SERPINB3, NFIA, PPT1, FUT1, LTA, POLI, CPB2, MECOM, ENG,
TXNRD1, TNS4, NPEPPS, NFIX, ATIC, JAG2, PTPN13, BAG1, LTB4R, SHMT1, ALLC, IDH2, PRDX1, WNT1, HDAC11, SERPING1, ABCC8, F5, SOX17, PPP2CA, TBXAS1, ACE2, GPR35, TUBE1, UBE2K,
TJP3, A4GALT, KLF10, CTSE, KRT5, CASP5, SERPINA4, BBC3, GSS, AGAP2, LAMP1, ADH1B, NEDD4, MDK, TRIM37, CYP2C8, CPS1, CAND2, MAP2, TST, SLC22A8, TDO2, TBK1, PTK6, HRH4,
CADM1, ABCG1, CYGB, GPANK1, HMGCS2, PGLYRP2, TYR, HSPA9, NPM1, CD83, CD209, RHAG, LRIG1, KAT5, DLC1, DBH, MMP12, SLC39A5, MMP13, BNIP3, SHC4, RASSF2, STX3, ATP7B, SMYD3,
MCM2, RPS6, DKK3, CCNE1, GCC1, POLG2, SLC19A1, LGR6, DNASE1, COG2, SP6, PTGIR, ETV4, CFH, SLC31A1, PREP, LCAT, BCL6, ARPP21, MTA1, TLR6, HSD11B1, SOX2, UBE4A, HOXB13,
GPX3, RAC2, CXCR1, CHEK2, CIBAR2, UGT2B17, FOXL1, MAPK9, SPHK1, NME1, VIM, HGFAC, S100A6, PCSK6, HMX2, TMSB4X, ELF3, PTPRT, CDSN, FBXO17, SLC5A5, HSPA8, IFNGR1, PAX6, ABCC5,
CTSA, SLC19A2, FSCN2, GCGR, SACK1H, MUC16, SPG7, S100A12, CASP6, CXCL14, TKT, CFB, SLC29A1, SSTR5, RRBP1, SAR1B, CLPP, EPO, HOPX, CETP, LAX1, ATG7, STAT4, LUM, LTA4H,
MCC, RAD50, UBD, PDE5A, CILK1, MYO5A, KLK2, CFLAR, SKIC3, CYP4B1, EEF1A1, DUT, GSTM3, SLPI, FSCN3, RXFP4, CTSG, ADO, SLC22A2, MYRF, ADAM17, IFITM2, FOSL1, PRODH, VANGL1,
AIM2, CPA3, SLC17A5, SLC39A1, KMT2A, GFAP, CCL4, PNMA2, PINX1, MBL2, DSG2, SLC9A1, UCP1, CCN2, CCL19, MARCKS, NKX2-2, SCNN1B, JAK1, DUOX1, RHOB, HLA-E, MCM7, HPD, ATF4,
SLC28A1, TOX, CLDN12, ACOT13, CASP2, CXCL11, SLC12A1, ADH7, SLC7A8, CANX, MYH11, JAG1, ADRB3, HMOX2, TCF4, WIPF2, PDGFRB, DPEP1, PTGR1, DHRS9, MBTPS1, SLC29A2, CDKN1C, NAGA, P4HB,
PTTG1, OAZ1, WDFY2, PAK1, SFRP4, CES4A, FBP1, TCERG1L, IL33, MICB, PUF60, SARS1, HAAO, FNDC3A, PGC, NCF4, DKK4, HMGA1, UNG, MAEA, MST1, FFAR3, SLC22A3, TGFB3, KITLG,
GCNT3, DDC, CXCL13, IL32, GRB2, NID1, PGLYRP3, MLANA, CYP4F3, ANXA13, DVL1, UCN2, C2orf68, NOTCH2NLA, AKR1C3, UNC5C, COX5A, EZH2, KYNU, OMD, FERMT1, ST3GAL4, NUP88, NES, WNT2,
CLDN5, LDHA, HPRT1, NCR1, NLRP3, ID2, WAPL, IARS1, RALA, FZD7, CORT, ENDOG, NDRG4, CHRNA4, EEA1, ARAF, SCD, CSN3, PCSK7, GADD45B, JUP, TDG, ANK1, INTU, SLCO2A1,
IFITM3, CYP8B1, DGAT2, IGF2BP1, CTH, ANTXR1, SKP2, RPP21, PGLYRP4, CD63, PRSS8, ITGA6, CYSLTR2, CAV2, FADS1, GGTLC1, HPX, RNF34, GPI, CASP10, SORD, MEGF6, MAPK1, SULT2B1, TNFRSF6B,
YBX1, BRAF, P2RX2, NAGS, MEFV, HBB, ADRA1D, IGLV2-8, GZMA, ACO1, LRP2, FEN1, PPP6C, SDC2, RIPK1, DCK, MARVELD2, BRS3, MYL12A, SLC39A14, NHERF4, PLA2G6, S100P, ARHGEF16, MIR215,
HDAC8, SLC16A7, MARS1, GBP1, AICDA, KCNN3, PITX1, SNAI1, HBD, P2RX3, FZD5, IL18BP, LGALS2, SPINK4, ST3GAL1, CA8, EPX, SPATA13, CRHR2, TP73, CHRM2, TRPM7, S100A11, RIGI, PPP1CA,
SLCO1C1, DEFA3, SCGB1A1, SCG5, KRT4, IRF3, LRP6, AHCY, MIR221, SSTR1, PTER, OR10T2, LGMN, DEFA4, MAT1A, HGS, ATR, POLD1, VIPR2, TGM1, OPRL1, HEXA, PDIA3, ITGB3, AKR1C1,
FOXA3, IL21, LPAR2, SLC25A26, SLCO6A1, CENPF, GALR1, CHGB, CCR1, MGAT4A, CEP55, KLF6, OMG, SCG2, CD58, TMPRSS4, MAPK11, RGS19, SLC7A6, UBA52, UROD, SLCO1A2, EPHB3, KCNE1, COLCA1,
POU2AF2, UBE2H, RELB, EIF5A, CASP4, ADHFE1, STK10, HHIP, CTTN, NCOA1, CTNNA1, SLC5A4, SRRM1, FRZB, XPA, ITGAV, CEBPB, F10, SLC43A2, SLC9A2, CLDN18, ADORA1, HDAC6, GCLC, NRTN,
ADRA2A, TG, CYP26A1, PON1, MIR203A, ITGB6, CISH, CARD9, SELENOF, GSDME, MIR19A, JAK3, CS, ROCK1, NOG, SLC5A12, SLC9A6, DES, LIN28B, CUL1, DEFB104B, A1BG, GNAQ, FGFR3, HOXA4,
ERN1, SLC13A1, CES3, RHD, ITGA5, MAP2K1, F7, ADH1A, RSPO2, NOTCH2, FAT1, B3GALT5, GRHL1, IRAG1, FLCN, IGFBP6, KHK, PC, FUT6, UBE2S, DICER1, PPP2CB, TSPAN7, TNFRSF25, SALL4,
GGT6, ING1, HOXB5, PROK2, RPLP0, NAALADL1, SSTR4, P2RY6, CD9, ALDH1A2, EYA4, POMP, SRPX2, ATG5, CA6, ATAD2, EHF, NDUFB9, KHSRP, DNMT3A, PPP1CC, ST6GALNAC1, PTGDR, USF1, FOXO1,
SPARC, SP3, AAAS, EIF3A, FOXP2, MMP19, SLC16A10, FLT3, CEMIP, PKN1, DHDH, MSLN, WNT2B, LMNB1, HSF4, CREBBP, TNFRSF12A, LGALS8, SCP2, DCT, GCNA, NGFR, UCN3, CCL22, FGF20,
TLR8, PDGFB, GREM1, P4HTM, PRDM2, DSCC1, XPC, KLK6, SPTB, TNFAIP3, RPTOR, MCOLN1, TNIK, ZNF77, C5AR2, ZBTB10, GPC3, SELENBP1, SFTPD, PPP1CB, SCGB1D1, MIR146A, TAS1R2, AMN, SIRPA,
ZXDC, FADS2, MGAT4B, GGT5, WNT6, SDHA, FOXA1, MBOAT4, SULT1C2, GREM2, OR10K2, EPHX2, STK26, ZNF217, DLL4, CABLES1, TTC7A, GGT7, HAT1, MAP3K21, TNFRSF4, NF2, CX3CL1, NDRG2, FGFBP1,
FLOT1, CCN4, TAF1B, ZEB2, PROCR, BLVRB, CDC20, ADH4, SRI, HSP90AB1, SLC8A1, CD46, GALR2, FYN, DCLK3, CYP20A1, LCA10, AQP7, CD99, UTS2, PTOV1, RAD21, CRYGD, ACO2, MED28,
B4GALT6, PEBP1, TEX30, CYP27A1, RNASEL, BOC, IGFBP7, EWSR1, AQP5, PPIA, FXYD1, ACAT1, SLC52A3, TRPV4, ALYREF, PLA2G4F, PPP5C, DR1, RFK, GJB6, KLK11, PNP, LAMP2, TGFA, TLR10,
PRKD1, WDHD1, SLC26A1, ACTN1, ERCC5, ORMDL3, CCL7, SLC39A11, PPIF, EPHB4, KRT23, NUP58, FECH, TM4SF4, VEGFB, C1QBP, SLC7A5, IFI30, ATF6, NBL1, NANOG, ZFYVE9, L1CAM, IFT38, TWIST1,
ATP2A3, OR4F29, RARA, BMP6, BAMBI, ACLY, NHS, NFKBIB, CYP2A13, NDUFS7, BMP1, PCSK5, GAN, ST3GAL3, MTUS1, CARD8, ICAM3, RFC2, CXCR5, CYP4F12, CD1C, DTX1, SUCLG2, TPI1, CPE,
OPTN, CYP2C18, SERPINF2, MAP9, IL18R1, RBSN, AZU1, SLC6A1, HES1, FGFR1, BDKRB2, YBX3, UGCG, CXCL3, CMBL, M6PR, HTRA2, HSD17B1P1, PISD, GALR3, DAXX, SIL1, SLC15A3, HMBS, PIM3,
RPIA, MPG, PTPRJ, IRF7, IQGAP1, ADORA2B, FZD10, DVL2, USP5, KCNA1, SAR1A, ATP2C1, KLK10, DIS3, HCRT, CLTRN, SETD1A, CASK, AIRE, PLA2G4A, HCAR2, PHF12, WDR20, OR10R2, PLEK,
LRRC25, ANGPT1, ALDH3A1, CALCB, SLC15A4, BEST2, THOP1, FHL2, SLCO4C1, PGLS, BMP2, IGLV2-14, XPO1, RNPEP, SYMPK, ABHD14A, LIG3, APOBEC1, CD248, NOTO, EXOSC10, PHF20, SERPIND1, FZD6, PTN,
SMTN, SLC39A2, PAX8, IL3, BAK1, PRDX4, CLCN3, COLQ, MAPK12, IL1R1, PPP3CC, VILL, RAB8A, DGCR8, ARRB1, CD47, TPT1, CFD, SLC22A13, HTR3E, MAP7, HEXB, NFAT5, RPS27A, RCC1,
ALX4, NDUFB11, NDUFS4, MUC19, SLC16A5, AKR1C4, RPH3AL, BTNL2, PGA3, PGA4, DYNLRB1, RHBG, AP1M2, ERN2, ATP5PF, OPRK1, SPIB, IL9, MAD2L1, NDST1, S100B, SND1, SMS, BDKRB1, ADIPOR2,
PPEF1, ONECUT3, WNT9A, E2F1, SLC20A2, EEF2, CSNK2B, CRB3, GSTA5, MGAT4C, CD33, ITGB8, MYL6, SH3PXD2B, HS3ST2, ROCK1P1, ITGA3, TUSC3, CCL24, MS4A12, SOCS1, CEBPD, AGPS, AADAC, HNRNPM,
CTHRC1, SIX2, HOXA9, F2R, AGO2, S100A10, E2F3, APOBEC3G, ERVW-1, HK2, LGTN, AHSG, MLLT1, MTSS1, GDA, CGB7, UPRT, ACKR1, CD8B, ID1, STAB2, YWHAZ, EDN2, IGFBP4, BMP3,
DAO, PSG8, SDHB, C1GALT1, CGB5, LSR, MIR93, CYCS, COL4A6, SRF, VASP, EPOR, RGCC, SHKBP1, STEAP1, XRCC2, BDNF, APEX1, H1-10, EDA, KLRD1, CRAT, GAL3ST4, SLC1A1, MAP3K20,
PTF1A, DUOXA2, EIF2S1, PPP3CB, PRH1, NPSR1, SLC27A1, NUMB, LXN, CYP4V2, PTP4A3, AOC2, UGT2A1, ZKSCAN7, PPT2, ABCC13, FBN2, PRAC1, LGALS3BP, TBP, FLT4, GSE1, PPM1D, GIPC2, NAALAD2,
CCNA2, MAP1LC3B, NEIL3, NEIL2, NR1H2, SNED1, RBBP6, HOXD9, FST, SCN5A, TNNI3, IRF5, SLC9A9, NPTXR, IL6R, LONP1, INA, HTRA1, PPP4C, BLTP1, SGO1, CELF2, RAP2B, TKTL1, EFNB1,
CTBP1, PTBP1, RPL13A, PPP3CA, KNL1, NAAA, CGB3, PGK1, BNIP3L, SEMA6C, KRT14, STK36, MYO6, PDSS1, CGB8, YY1, SIM2, YME1L1, ANXA3, KCNJ11, IDH1, GLI2, FIBCD1, NEU3, YAP1,
CYP2S1, MCAM, ADIPOR1, BAG4, KEL, ROS1, CD74, ENPP2, HLA-DQA2, MGST1, SLC23A3, ARHGDIA, P2RX7, ORC6, GML, MT2A, MRC1, SERPINB5, PHLPP1, TXNRD2, MARK3, PPIE, BIK, RIN1, ESRRA,
ATAD3A, CA14, PRSS21, FBXO32, PTPRH, MON1A, STRADA, ADGRE5, B4GALNT1, FOSB, PARD6A, KRT3, PTP4A1, PID1, USP28, CAPN8, USH1C, IL27RA, RRM2, CSF3, ARFRP1, GJB2, WNT3, DAP, PPP1R15A,
TAT, MAD2L2, SFTPB, AKT3, SLC26A7, CLDN10, CERS6, TFCP2, FGF9, NSF, EEF1A1P6, RAD51D, HMGCS1, MAGEA3, ZG16, ZNF410, SRRM2, TFDP3, KRTAP1-3, RNASE1, SLC6A6, OGT, CLDN16, HLA-G, GNA11,
RNF43, EDA2R, FOXP1, IRAK4, CXCR6, TBXA2R, CD52, NEU2, GTSE1, IGLV1-36, NMT2, IGLV7-43, CD22, TRPC4, LRAT, GPR162, TMPRSS6, SSTR3, MIR137, CABIN1, USP50, RFX6, KRTAP1-1, ATOX1, HSPE1,
SNAP23, EP300, ANAPC5, HAS3, UBB, ADRB2, KCNK15, DYRK1B, KRTAP12-3, RHCE, APRT, PRMT1, PHOX2B, SLC6A18, CCR4, COMMD1, PRDX6, OVCH1, KCNIP4, EPB41, RAB1B, CDH22, RAB11A, TSC2, AKAP13,
ACTN4, NECTIN1, PLAA, CLIC1, GPLD1, RPS19BP1, CA5A, CBFA2T3, FKBP1A, AMPD2, CXXC4, ARHGEF7, TNFRSF14, GPR83, POU2AF3, STK3, SGK3, TM9SF3, HLA-DQB3, DEFB105B, ARF3, IGSF5, CREM, ENGASE, CPT1A,
NEK8, MIR133B, CHST5, MAPKAPK2, MRGBP, GPR15, SRPRA, KRT83, SMTNL1, YIPF6, P2RX1, SLC24A3, DKK2, GNA15, AKAP12, NUCLEOLIN, LGALS9, SH3BP5, ZNF148, APOC2, ABCB9, IREB2, TYK2, ARID1A, HLA-DQB1,
APPL1, DZIP1L, CCNB2, VCP, PCBD1, DYRK1A, LIPE, PARVA, PLK2, CAST, TPRG1L, ABCC6, RHOA, SLC14A1, PLS3, IL22RA1, NPC1, KDM1A, PASK, MAF, HSPA5, CHPF2, CDK5RAP1, ZNF835, MRPL16,
CCDC152, OR9Q2, ANKRD36, VSIG10L, VPS37B, TTPAL, LRCH3, RAB5IF, KRT82, OSMR, CD320, RAN, DSC2, ONECUT1, CHD8, OXTR, PCSK2, KCNAB2, APLNR, ACKR5, MFAP3L, WNT8A, NTF3, INTS8, CDX4,
PLA2G7, MIR32, NEO1, PHACTR3, DAND5, DAB2, FOXJ1, NPPB, PRB2, MX2, PCDH11Y, SATB1, MOGAT1, CDKN2B, VHL, WNT5B, PYCARD, PAQR7, MTAP, CD48, ADORA2A, ITGA9, DLG1, TMEM245, SLC2A7,
SUZ12, ADGRD1, RASA1, SULT1C4, MMEL1, LYN, CXADR, DSP, EGLN3, BMP7, RNF25, CAPZA1, NDUFS3, CKM, EPHA1, CYP3A7, GCNT1, PON2, GALE, CDIPT, FUT8, IL31RA, POLB, TIRAP, B4GALNT3,
CST4, UBE2D1, EPHB6, SCGN, ASIC2, GPR135, CLDN11, PENK, ERCC4, PF4, RECK, SH3GL1, PTS, CAB39, SMAGP, EFNA1, TNFRSF11B, LSS, SATB2, SNCG, STX1B, PGM1, SHF, CNN1, CCN6,
CRY1, STYK1, ADRB1, GUK1, PPAT, ABCB6, CARS1, RIPK4, LMNA, SACS, PCDH11X, DDI2, TRAF3, ATF2, HNRNPK, TLE1, BCKDHB, OGDH, LAMA5, BAD, CRLF2, FAM107B, CD8A, ASTE1, DFFA,
PVR, KLF3, MAN1A1, TERF1, SNX9, ADAR, COP1, PYGO1, FCER2, OR6X1, MMP25, DEFB103B, CST3, HIPK2, MELK, GSG1, CLEC3B, IGLV3-9, CDHR2, CHIA, LRG1, THBS2, SCGB2A1, SLC26A9, PDZK1IP1,
GGA3, IER3, STAT5B, DDX28, ADAM19, RPL29, ADGRG4, MED1, SLC25A20, TPM3, POLR2A, NKX6-1, SOX21, VDAC1, NPAT, EFNB2, HECA, FRMPD2, METAP2, CD226, ARHGEF17, SDHAF2, ADGRG7, ATP6V0A1, SFTPC,
CELA2A, POU2F3, MN1, GSPT2, ELOVL2, GALP, ELOVL5, LYPD1, HDAC4, LRPAP1, IL11RA, CRIPTO, RUBCN, EN1, CEACAM8, MMP28, NPRL2, SUMO1, EED, ADAM10, CHRM1, FRMD6, ECI1, HNRNPA1, GUCA2A,
SHBG, ABI1, SPINT2, IGHA1, CSNK1A1, TPD52, ZNRF3, LAMB3, NFE2, SLFN11, KLRC3, BCL2L15, COL1A2, APOM, TNKS, COLEC10, IGIP, NRP2, STK11IP, RTEL1, PNPLA2, DEFB103A, METAP1D, MCF2, LPGAT1,
NAMPT, LTBP4, SLCO3A1, MEPE, SLC7A1, ROR2, IL17RD, GLDC, YWHAE, MYOD1, EIF5A2, NUCB2, HOXA13, RBMS1, MRPL19, GPR132, PLAC8, AFDN, CHSY3, MACF1, ICAM2, G6PC3, TOP2B, ADGRV1, TM4SF1,
BBOX1, TEX10, TCEAL9, GLT1D1, IGHG1, DCAF12L2, PABPC1L, RPS6KL1, SLC35E1, IL17F, TCEAL3, TCEAL6, TMC7, SLC16A2, ATG12, OR2B3, ZNF583, SMARCA2, TMIGD1, ZBTB33, FXYD5, MAP2K4, DRD2, CST5, NEK2,
NT5C, NUAK1, SLC34A3, TRPV2, RPS6KA6, MYBL2, UGDH, SLC15A2, DERA, USP9X, PTGER2, IL17RC, CCL8, SPAG7, VPS13D, GALNT1, TRAF1, ZNF185, IGF2-AS, CHST4, PRKAR2B, FUBP1, GLI3, FMNL2, PSMG1,
ELP1, TRRAP, BARD1, PDXK, NOX3, MYLIP, B3GNT1, SRPK1, AGTR1, MIR22, NIN, GLO1, NDUFS2, MAP3K9, CCNB1IP1, CDC6, FLAD1, MTO1, FBXL20, CD109, SRR, FAM3B, PIK3R1, FDX1, RPS6KA1
